Set: tribromodiphenyl ether 28
Species: Homo sapiens
Database: Harmonizome dataset CTD Gene-Chemical Interactions
Link: http://ctdbase.org/detail.go?type=chem&acc=C533760
Set type: chemical
Association: gene-chemical associations by manual literature curation
Measurement: association by literature curation

Genes (10):
TTR, PGR, AHR, AR, THRB, ESR1, CYP19A1, THRA, SULT1A1, SERPINA7
